Organism: Drosophila melanogaster
Source: Gene Ontology annotations
Aspect: cellular component
Evidence codes: IBA biological aspect of ancestor

Genes annotated directly: part of, IBA (5):
ss, gce, cyc, Met, tgo

GO term: aryl hydrocarbon receptor complex
A protein complex that acts as an aryl hydrocarbon (Ah) receptor. Cytosolic and nuclear Ah receptor complexes have different subunit composition, but both contain the ligand-binding subunit AhR.
Identifier: GO:0034751
Synonyms: AhR complex; AHRC
Parent terms: is a signaling receptor complex; is a intracellular protein-containing complex
